Organism: Homo sapiens
Source: GTRD 20.06 (part 3 of 6)
Method: at least one ChIP-seq meta-cluster of the factor in the promoter, -1000 to +100 bp from the transcription start site

Bound genes, continued:
AC091951.2, PLBD2, PRP4K, OTUD4, DRAM1, DHRS3, GLT8D2, PAN3, MED24, PEX11A, CYP3A51P, LARP1B, DAGLB, ENSG00000223653, EVX1-AS, ENSG00000234494, ENSG00000264845, LFNG, PCNAP4, DNAJC27-AS1, CANT1, MIR193B, AC010336.3, FEM1B, CDC20-DT,
GNA15-DT, ENSG00000267280, CT66, PRDM10, ENSG00000223473, TP53I13, RNA5SP453, DZANK1, SLC25A19, RNF182, AC125494.1, TENT5B, HOTAIRM1, LINC01354, PGM2L1, EPB41L3, ITGA9, RMI1, RPS12, ANAPC2, ENSG00000255966, THNSL1, RFWD3, PSMG3, ADCY4,
SPATS2L, PPIH, RNASE11, MAN1C1, CERCAM, APBB2, RBBP8, WDR82, EPB41L4B, FAM186A, TRIM33, MYD88, RPL36AL, ENSG00000240524, FKBP10, RNF169, CNTNAP4, TXNDC11, AL139035.1, FSTL1, RHOQ, TNRC6A, TAP2, LINC03009, BRSK2,
LINC01116, TPR, GCA, SLC25A13, KCNC4, ENSG00000230832, PTRH1, ARIH2, MGRN1, LINC01266, ID2, LYSET, GJB3, FAM20B, SLC61A1, ENSG00000173867, CGREF1, TUBG1, AL359915.1, SNORD27, DR1, ZNF135, ENSG00000230658, LINC03123, TNFRSF11A,
CERKL, GFOD1, ENSG00000237945, KANSL1, ENSG00000276332, LOC124900217, RPS27AP3, FEZF1-AS1, SCAPER, TENT5C-DT, ENSG00000233727, CAV2, LINC03052, TP53INP2, ENSG00000228201, NSUN5, SPIN4, NF1, DBNL, KIF1B, ENSG00000270775, SMIM12, ELOF1, SETD4, SAP30-DT,
COX10-DT, SAXO1, SAMD8, ACTMAP, DAD1, PI3, HCN2, DENND6A-DT, ENSG00000279799, UGGT2, DDB2, PEX11G, NANP, DUBR, RHNO1, ARHGAP12, TXNDC15, SLC26A11, CLTB, ATP6V0D1, NIPAL2, DHX37, TM2D2, UBQLN1-AS1, PRKAB2,
SLC4A2, CHMP4A, LOC124904668, LAMB3, ENSG00000256742, APBB1IP, UTP4, ATP1A2, CFAP20, TNFAIP1, BRPF3, FAM168B, PMS2CL, ZNF302, ENSG00000262099, ENSG00000283659, ABHD14A, HNRNPCP7, STX18, NPM3, ACSS2, TRIM5, CKS1B, LOXL1-AS1, AQP4-AS1,
SLC67A1, ENSG00000264668, DIP2B, AK7, ENSG00000272801, CREBRF, UPP1, PDIK1L, DCTN4, IPCEF1, PTS, ENSG00000235151, MDK, CD27-AS1, ENSG00000253669, DIXDC1, EMSY, NTNG1, RN7SL471P, PPP2R2A, ENSG00000277108, AC073263.2, TMEM126A, TMEM101, SETD3,
LOC124906377, ENSG00000236790, FOXP2, C2CD3, ENSG00000271443, CNDP2, MAP3K14, GPAT4, ENSG00000254518, NOP2, ENSG00000279791, LRRC37A5P, INSRR, H1-0, PEX12, CDK6, ZNF425, TBX2, AC017104.1, H2AC13, GFUS, HSD11B1-AS1, RASSF4, CTPS2, ENSG00000279579,
SNRPA1-DT, PLAUR, FKBP9, FICD, RNU6-760P, RAN, PRELID2, TEN1, HOXB2, GSTZ1, BCAS3, Z99716.1, PYDC1, MIR448, BBC3, CXXC1, CACNA1C-IT2, ENSG00000236105, ENSG00000261884, DYNC2LI1, IQANK1, SLC2A9-AS1, ENSG00000259827, ENSG00000231840, PRR36,
TMX2, L3HYPDH, PGAM1P11, APCDD1, SLC38A2-AS1, OSER1, AC020922.4, SLC9A6, SS18, RBM43, ENSG00000248365, MYL5, ENSG00000166984, TOX-DT, AC079313.2, ENSG00000273154, NKAIN1, CBX8, ENSG00000235501, SUN1, EOLA2, YY1AP1, MYO5A, MTHFD2, AC093281.1,
AC093010.2, AC099524.1, CTTNBP2NL, STAT4-AS1, ARNT2, AC015819.2, DDX3X, ELK4, MTO1, TTC41P, VPS50, ARMH4, BFAR, NUDT12, COX6B2, TMEM201, NDUFB2, CAPZA1, ENSG00000247317, ENSG00000213110, KDELR1, ENSG00000231480, RPL27P11, NET1, RNASEH2A,
RIC3, AMBP, ENSG00000259060, AC074389.3, CASC2, AXIN1, ENSG00000228638, ABCA11P, BRD7, CTBP1-DT, ENSG00000231100, ANKRD36BP2, ENSG00000250600, KLF16, ENSG00000257489, ENSG00000233008, SORBS3, NCOA2, LOC105370969, PLK4, MAPK7, TIPRL, ENSG00000196951, UBE2Q2P1, NOP16,
CNNM4, ZNHIT1, BORCS5, ENSG00000233143, RMC1, RNASEK, UBTFL7, CASP8AP2, ENSG00000272931, APLP1, ELK3, NOL9, BMS1, RN7SKP56, PICALM, DLD, B4GALNT3, MGAT4B, INSIG2, ENSG00000239500, EBPL, MIR3185, SLC27A5, ZDHHC13, FBXL8,
TRIM51, RGL2, KIF4A, ENSG00000251682, DNAAF1, BBS2, ZFAND2B, OSBPL3, ENY2, IRX4, PRR4, EXOC4, SPINT1-AS1, ZNF697, TRABD-AS1, TMEM62, RB1, CCDC127, LOC124900531, LARS2, BIRC6-AS2, RNU6-798P, SNHG5, ENSG00000280417, MED30,
FGF11, ATRX, LACC1, ZAR1L, ENSG00000245112, BCKDHA, KCNJ12, ENSG00000183514, ENSG00000141858, RAB17, RNASE7, SOCS3, SNRPF-DT, RPS12P6, TLX1NB, SMCHD1, DDX31, FBXW8, FBXO33, SET, OSBP2, AC096536.2, ATP11C, AL512288.1, DNAJC5,
CATIP, ST8SIA4, PDGFA-DT, PLEKHG1, DNTTIP1, RPL23AP27, INAFM1, CUBN, ZNF619, XPOT, TOR4A, ZNF436, DOP1A, PRRT3-AS1, LENG9, CEPT1, PAFAH1B1, ZNF626, LINC00467, MIR6068, PTPN23-DT, SPRY1, JOSD2, PCYT2, CD36,
TMED1, PMEL, C3orf70, TOP6BL, CFAP20DC, APC, RPP25L, RCAN3, ENSG00000265453, TMEM86A, TRIR, AKR7A2, AC100778.3, PLK3, ENSG00000225027, ATM, MIIP, ENSG00000176933, MIR5707, PWWP2B, RIMS2, SARS1, ENSG00000267432, CRACR2B, SGPP1,
RPUSD4, EDNRA, SPATA1, ENSG00000224988, DUSP6, ENSG00000279430, TEX14, PCBD1, GPATCH11, AP000350.5, AC004839.2, SRSF6, P4HA1, AC118553.1, ENSG00000250644, E2F1, USP12, LINC01194, CRPPA, SMARCD3, ENSG00000261092, FMR1-AS1, ENSG00000280394, ENSG00000226933, TNKS,
SERPINE2, NUP210, CFAP43, LYRM2, ENSG00000225138, NSD2, GALK1, ENSG00000269469, LOC124901449, FER, RBM7, NEO1, MCEE, AP001178.1, NRBP2, PPWD1, CD52, ENSG00000272459, DLG1, CPB1, IL6R, TIMM8B, AC020978.4, DLAT, AC108752.1,
NME1, SPRYD4, FLT3LG, CACNA1D, NAALADL1, RAB26, AP001267.2, LINC03014, IQCB1, EDF1, SCYL1, ENSG00000124593, PRRT1, STEAP3, WDR54, BTN3A3, NIPA2, AGPAT3, ENSG00000213964, SETD9, CGN, DDX10P2, MIR3939, TMPOP2, SLC25A3,
SLC35A5, HDAC1P2, SVIL-AS1, SARNP, ARC, RAB40B, ANKK1, KCNQ4, CRABP2, IDS, FZD3, GUCY1B1, RPS13P2, ENSG00000276958, IFT22, LIMK2, TBC1D22B, TTC23L-AS1, AL133551.1, ZSCAN2, GINS2, HIRIP3, GNG2, ZFP36L2, DIS3L2,
PPFIA4, AC090425.3, POLN, ENSG00000258656, RNASEH2B, GLT6D1, NXT2, MIR3913-1, EXOC1, GCN1, ENSG00000261970, CALD1, CFAP36, HIF1A-AS3, AC005523.1, RBM28, GIHCG, SLC47A1, NUPR1, NUDCD1, C2orf42, MIR574, LINC01843, ENSG00000223890, HNF1A,
AMPD3, HEPHL1, UBE2C, BUD13, ROBO4, STMP1, IL17RC, PIRAT1, MYH14, SLC29A3, ENSG00000224677, PTPN12, MICB, CAPN9, CD81, LINC02213, ENSG00000269547, ENSG00000283445, SLC2A9, COX19, SIX1, C10orf53, CH25H, PIGQ, RRS1,
DDX28, KCNJ4, RPLP1, ZFP36, POLR1HASP, ROPN1L, ATP5F1B, RITA1, NMU, DOK1, OTOG, SIN3A, DNASE2, PUS1, CDCA7L, SP2, ANK3, JAGN1, RN7SL760P, ENSG00000256950, PHF2, TBX20, CUEDC2, CENPO, ZNF8-DT,
CACNA2D3, RRM2B, LOC101927793, PHF20L1, LINC00466, TLE5, OSBPL1A, UNK, UBE3D, RPRD1B, SWI5, NSD3, NDUFA11, TDP1, TMEM186, ANK1, PLCD3, ENSG00000249738, AP2S1, C18orf54, ZNF382, SEM1, LST1, PRTFDC1, LINC02583,
BCRP2, STXBP2, AC012506.2, ZCCHC18, AL137009.1, ANKFN1, FGF2, LOC388282, ARL5B, HS1BP3, ZUP1, AC112512.1, ENSG00000257649, CCDC51, AC005856.1, RFC1, KCTD17, MRLN, RUFY3, ZCCHC8, ANXA9, AL354892.1, CABP1, CNOT10, SMC4,
ZNF282, MMP24OS, NAA20, KIAA1328, CLASP2, SHC4, CSMD1, TACC2, UBE2S, TLK2, UBQLN4, ENSG00000278050, SLC35B1, TPP2, TNS2, EPHB1, MAPK10, CYSRT1, ENSG00000276784, PNLIPRP1, MRI1, ENSG00000227959, BTBD9, SLC44A1, FRG1JP,
MAU2, USPL1, LOC124900193, ARFGEF3, PSMA7, ENSG00000234775, AC004771.4, ATP9B, RASSF3, ENO1-AS1, C19orf73, MIR3621, LINC01607, CENPF, IL17RE, ERCC4, SLC22A23, ENSG00000201912, PPP1R14B, ACE, ENSG00000159216, UBL7, CCDC124, ENSG00000236514, TMEM60,
TRRAP, MRTFA, GMDS, ASH2L, MIR1205, SNHG28, ANKRD52, SPOP, ENSG00000228247, YBX1, ETFA, CBX7, LMBR1, MYO6, SLC25A39, SNTG1, GNA14, EFR3A, RASGRF1, ZNF213, AC080013.5, GPAA1, PHB1, HERC1, B4GAT1,
ADAM17, MIR4736, SNORD58A, FAAH, GABPB1, EOMES, LMNB1, ENSG00000217624, AC015688.6, ENSG00000267001, TNFSF12-TNFSF13, ZNF493, ENSG00000111671, LYPD6, ZBTB44, MOCS2, SMAD4, ENSG00000260093, CDK7, SEMA7A, MAGEB1, ZSWIM2, ZNF576, ENSG00000269549, AC026367.2,
RECQL4, AC010271.2, ENSG00000229590, AC106028.2, FAM50B, SDR39U1, ENSG00000226659, C12orf60, GFPT1, SLC60A2-DT, ENSG00000279090, ENSG00000235363, ADAT3, IKBKB, ECHDC1, TNNT1, SPTLC2, HOOK1, EPHB6, ECHDC3, AC008655.1, LRATD2, VANGL2, HPS3, PCBP2,
SLC30A3, AL139120.1, ENSG00000260899, LSM11, FBXO32, RNU1-15P, MAP3K10, GRAMD1C, RPP38, RNU6-1204P, CPT1A, ENSG00000167807, GPNMB, PLD1, DNAJC4, NCR1, AC103563.2, TMEM41B, RAP2B, AL583722.1, WASF2, AC012531.1, IQSEC1, CHST12, SVOPL,
EVC, AC015853.2, GALNT16, TMEM106C, WDR81, PCSK6, ENSG00000260000, TRIM2, ENSG00000244153, ENSG00000239809, LSG1, ENSG00000278498, NR1H3, FBXO22, ANKRD26, HNRNPK, SUPT6H, AC008083.4, B4GAT1-DT, ZNF615, NDRG4, POLG, ABR, VPS18, ZNF850-DT,
AC125257.2, SFI1, LINC02524, COL1A1, CDK2AP1, ZCCHC2, ENSG00000270976, ZNF517, DUOX1, ENSG00000279840, DLX2-DT, AGPAT2, CDKN1A, LYSMD2, HELZ, AGTRAP, ENSG00000258570, AP000426.1, ENSG00000267533, ENSG00000267858, COA6, LOXL2, ENSG00000151611, PDP1, ATP6V1A,
CCDC106, MIRLET7I, KCNK13, STARD4, TERC, CASTOR2, ENO1, SF3B2, ZNF708, ENSG00000267333, BCAS4, ARB2A, RNA5SP146, ENSG00000242759, CEMIP, ZMYM2, LRRC32, ATP6V0CP3, TMCC1-DT, TM4SF19-AS1, TRMT61B, PDE4A, ABCC4, CKLF-CMTM1, PALLD,
LOC93429, AC242426.2, ENSG00000183308, LMF2, MIR4733, BAZ1A-AS1, AGO3, MEX3A, USP24, EXOSC8, USE1, BRCA2, UTP14A, TRIM35, GRB10, SIRT1, SAPCD2P2, FYRD1, ENSG00000260526, POLG2, MGST1, ZNF488, AQP10, NDUFAF5, HSPA8P3,
TTC28-AS1, SLCO3A1, HEG1, TBP, AC084125.1, ENSG00000276116, ROBO1, MRPS6P1, LBHD1, NUF2, BCAP29, AP3B2, ENSG00000283208, VSIR, AC005840.2, NAGPA, RNA5SP230, ADAMTS19, CPAMD8, RPL6P28, RNF4, ENSG00000258785, PPP4R1, FH, FBN3,
SOCS1, JTB, GTPBP8, SCAND3, SEC61A1, SENP7, BCL2L1, AP004609.1, RELL2, HSPB1, MFSD8, AL352984.1, HIVEP1, AC008395.1, ENSG00000225446, USP46, HDAC11-AS1, EXOC8, VRK1, RUFY1, AC092667.1, CACNB4, SHMT1, ZNF454, ENSG00000228791,
CHGB, CRTC3-AS1, LIG4, ENSG00000253320, NEAT1, CRLS1, SRCAP, ENSG00000236858, BTAF1, LEFTY1, SURF6, ADAMTS10, ENSG00000269921, CD2AP, MFHAS1, LINC01204, LAMTOR3, AL022313.2, SEPTIN7P1, SPINT2, PNMT, ENSG00000283108, BX323046.1, ENSG00000251234, ENSG00000272145,
WWTR1-AS1, GP6, ENSG00000259349, DNAJC25, AC006947.1, GBX2, ENSG00000260007, CPSF2, ENSG00000228292, RPL36, PKP3, RECQL5, ENSG00000229367, ENSG00000266907, AF129408.1, ENSG00000260778, HHEX, MYL6, XXYLT1, ENSG00000231188, EFCAB12, STK26, OR10AF1P, TNFAIP2, CLN3,
ENSG00000235616, AL023284.4, ZNRF3, RELT, MIPEPP3, KARS1, RMND5B, CMTM8, LIN37, EHMT1, TMEM185A, FOXP4, MAFF, KMT5C, C11orf21, SPATA17, KIAA0232, ERFE, PLIN5, SPATC1, TRAJ59, VWA1, ITGA2B, GTF2F1, NOL11,
OXSM, SNHG29, VRK3, DTNB, MLF1, C17orf75, NDUFA5, MGAT3-AS1, GRK6, CDNF, FNDC4, BLOC1S1, ENSG00000235214, UPRT, MAPRE1, AC018653.1, E2F8, ENSG00000225398, PDE9A, TAOK3, GTSF1, IGSF8, HAGH, AC137834.2, ENSG00000242440,
PPM1F, ZNF623, DNAAF4-CCPG1, ENSG00000258325, SSR3, ENSG00000234692, RPL6P31, MAML1, CPSF7, RPL5P24, PACRGL, OAZ2, MIEN1, RNU6-208P, GREB1, AFG2B, NOA1, ENSG00000251250, BIRC2, SMARCC2, ARHGAP1, COX6B1P6, LOC100422399, TAFAZZIN, ELP1,
TBCK, KLHL17, MIR548AL, TES, PIP5K1A, TEX30, AP1S1, SLC25A36, VPS13B-DT, HMX3, SCARNA12, RPL12P6, STIM2-AS1, EVA1C, LCMT1-AS1, DNPH1, SLC31A1, CCZ1, ENSG00000282718, NXN, GPHRA, NCR3LG1, TTC27, LINC01506, MRPS31P5,
ATP1B2, CORO1B, ANAPC4, UGT1A10, ENSG00000224161, PLXNB1, FRA10AC1, ZBTB16, KIF5A, GSTP1, ENSG00000203546, AC019118.1, SEMA4D, FAM47E, RPL21, ALDH5A1, CKB, PRKAB1, ZNF337, CHMP7, CLMB, DCSTAMP, BTF3L4, KHDC1-AS1, ENSG00000205794,
SHC1, COPS8, SNRNP25, SNAPC2, HEYL, AC025475.1, GPAT3, LOC105377858, SDHA, DDI2, CYTH4, KANSL1L, SAE1, TMEM39B, PHF11, TSKU-AS1, KLRG1, COPA, CROCCP3, ENSG00000260782, H3P30, TOX, LONRF1, KCNK1, GOLM2,
PRMT7, AC021549.1, ALOX12B, ENSG00000255136, TRCR1, ZC3H11A, SLC9D1, FIRRM, MXD3, CARNMT1, IFFO2, SYNE4, MRPL48, CARS1-AS1, NKX6-3, RRP36, AC068831.6, OVOL1-AS1, SEPTIN8, AP3S2, GXYLT1P5, ENSG00000259164, AC087752.3, ENSG00000272269, RNA5SP21,
MPHOSPH8, MAGOH-DT, LAYN, ZNF446, EFL1, EGLN1, AC012615.1, NDUFA9P1, LINC02029, ENSG00000163602, FBXO7, EPB41L5, SNU13, TERB1, LOC124906712, UBR7, CREB5, LINC03065, PFKFB3-AS1, RWDD3-DT, SUV39H2, ENSG00000274949, NEK11, WDR93, SLC25A21,
PON3, ZNF519, VIM, DCBLD1, MIR4753, FOXN3, AC022201.2, MRPS5, C3orf52, ENSG00000234283, ENSG00000186184, ZSCAN25, STRN, PARVG, LRRFIP2, AC068189.1, SH3GLB2, TGFA, CASTOR3P, MAST4, PRSS12, NRBP1, SLAIN1, ENSG00000178882, CCT3,
LOC124907725, TPI1, MAP3K9, AC005746.2, AC013726.1, TRAPPC4, C19orf33, FGL2, AL691403.2, ZNF433-AS1, AL109945.1, FTCD, ATR, CSGALNACT2-DT, LY6E, ENSG00000253720, KIF1C, PAFAH2, LOC124903852, KIAA1614, TG, SPCS1, YY1, KLF7, MED12,
RIN1, DUSP15, UGT8, NDUFS3, NUB1, CC2D1B, SMIM10L1, CLASP1, EIF2B5, RBM8A, ZDHHC8, MID1IP1, FIP1L1, GAREM2, ZNF10, MED19, ENSG00000172014, ZNF41, ILDR2, CCDC163, TTC4, PKD1L2, GLI3, ZNF776, TAF8,
PLCXD2, MOSPD2, ING5, PROSER1, PALS2, ENSG00000279344, TMEM258, ENSG00000254286, GPR180, RBM26-AS1, GCLC, ANKRD31, CALM1, DYNC1I2, AC006974.2, PCGF3, SPECC1, RHOT1, MICA, SHFL, ENSG00000249421, EMC7, EMC10, FEN1, KCTD21-AS1,
UBL5, ENSG00000260608, AC013731.1, TRAPPC2L, PCOTH, WIPI2, VGLL3, ENSG00000230104, RPS19, CHTF8, ARPP19, BCKDK, H1-10, SFXN3, KIF14, DCUN1D4, IGKV1D-8, FOXK1, YWHAE, GPATCH3, TBC1D29P, IKZF2, RABIF, AC079305.1, KDELR3,
AF129075.2, FBXO42, STX17, ACSF3, TDO2, ENSG00000264920, ATAD3A, ZNF518B, OVOL2, TBC1D22A, ANKRD13A, ARAP2, NOL4L, AC010335.1, DGAT1, STAG3, AL031674.1, SDAD1-AS1, TTYH3, WFS1, POT1, ENSG00000269533, ABLIM1, ENSG00000260806, ZNF23,
NAA40, FLT4, WDR83, MBIP, ATP5MC3, ADAT1, IQSEC2, LRP10, RGS9, SOX6, RHBG, UTP11, GON7, POLE3, RMDN3, DDR1, KMT2A, RAB3IL1, TMEM128, MTND4P12, MIR874, CCT6A, TMEM234, PLIN4, NDFIP1,
ACTN3, RNU5D-1, LIX1L, B4GALT4, CXCL16, RAB19, NDUFA2, LINC02530, TUB, KIF5C, GABRB3, TP53BP1, SNX7, SDC1, TAF12, CBFB, BCAP31, MXRA8, MDM2, ENSG00000265451, ENSG00000272916, POM121, FBLN7, ZBTB39, AANAT,
TRAJ53, CARHSP1, PORCN-DT, CFAP210, UTP23, CDH18-AS1, EFNA4, SLC38A7, ENSG00000263405, CPE, AL390866.1, CEP70, ENSG00000253111, ENSG00000249345, TCF24, ENSG00000247699, IQCK, ADPGK-AS1, HEXB, WASHC2C, ENSG00000268173, DGKD, MAT2A, ENSG00000256594, SPAG17,
TMEM98, MIR188, CAMTA1, MSANTD2P1, ZNF747-DT, MPG, ZNF71, GCDH, NR2C2AP, EBP, XPR1, ENSG00000228624, GDF7, ACTBP12, ZNF628, NPSR1, TAF13, ENSG00000232882, RN7SL604P, ZNF14, ENSG00000213785, MAPKAPK5, TBC1D16, CCNO-DT, DEGS1,
STIMATE, PIKFYVE, TMEM208, PANK1-AS1, ENSG00000237517, ENSG00000268186, POLD2, AC026770.1, ENSG00000236017, PRDM8, CFAP119, ENSG00000259843, PDPN, AZIN1, CD163, GTF2H2C, LY75-CD302, CYP1A1, TM7SF2, CBX2, CCDC32, ATG5, ETAA1, AC008764.6, KLC2,
SIRPA, ARK2N, PAPOLG, FAAP24, LCEP2, AP006621.1, TRMT112, GNE, NEMP2-DT, POPDC3, HSPB9, RPL35P10, ENSG00000213713, PRR5L, DNLZ, FAM171B, MOCS1, NDUFB1, ENSG00000279906, TRMU, ZNF700, IGF2BP1, RN7SKP54, MIR4479, DYNC1LI2-DT,
SAFB, DNASE1, ABHD18, ATP5MC2, RBBP9, MTA2, INTS15, NFKBIE, CYBC1, MKRN1, FAM117A, LINC00910, ENSG00000266036, EFCAB6-DT, SLC30A6, NDUFV3, LRRC24, ENSG00000231856, AKAP2, WDR12, RIIAD1, GABBR1, KIF18A, MIR4536-1, LINC00472,
ENSG00000254271, LINC01844, PITPNM2-AS1, KDM8, ZSCAN5A-AS1, DDR2, IMPA1, MARCHF10, GPR158, SUPT4H1, PSCA, APLP2, MIR6763, LINC01730, AC004233.3, NGRN, ENSG00000225422, AL121672.3, ESD, ARHGAP11B-DT, GNAT2, PPP1R12A-AS1, CMYA5, HIPK3, ENSG00000272086,
CHRD, STIM2, UFSP2, ENSG00000241286, ENSG00000254692, TMED8, AL139099.4, RNASEK-C17orf49, PHLPP1, SSB, SPAG9, SF3A2, PDCL, FOLR2, PGAM1, PCMT1, TMEM52, MDP1, ALAS1, MCAT, RBFOX2, MAHAC, YWHAH, RAB5C, VILL,
USF2, PKD2L2, PHLDA2, H4C16, IL12RB1, CTNS, TMEM217, TTC1, H1-1, RP2, ENSG00000267268, TMEM132A, TNNI2, BST2, ENSG00000236957, FCRLB, ENSG00000249967, CIMAP3, MIR3200, MIR27A, APPL1, AL049796.1, CCDC174, GCH1, ZBTB7A,
NKD2, ERV3-1, LOC124902769, MAJIN, MIR4515, SCAF8, LOXHD1, UBE2A, C4orf46, SORBS1, PLCL2, PLIN3, SDF4, RFKP3, ENSG00000258048, TOX4, NRSN2, PCDHGC3, IFT46, ANXA6, MSRB1, SLC35F1, RNA5SP279, DRC7, METRN,
ENSG00000279901, AP2B1, NME1-NME2, SUPT7L, TMA16, MRM1, AC090229.1, CCDC6, EPM2A, ECPAS, ENSG00000277986, RPL18AP5, ENSG00000252211, ZNF19, UBN2, AP5M1, NAAA, CDC42EP4, ZNF343, BTF3, SLC2A6, DLX3, SNRK, CDK5RAP1, ACSS3,
COX4I1, CASP3, NDUFAF2, ZNF721, MALT1-AS1, ZNF529, ENSG00000214347, ENSG00000279655, THOC7, PPP2R3A, CEBPG, LINC01613, PRSS41, PPP1R3F, NIPA1, PTPRF, GLIPR2, MYL11, LOC124900181, RABGGTB, SNX27, ENSG00000214439, ZFYVE19, JMJD1C, ZNF609,
TSPOAP1-AS1, FAP, ENSG00000251131, BRINP3-DT, NUCB2, GSK3A, ENSG00000248235, TMEM232, ACACB, RPL12, CABCOCO1, AL132712.1, TM9SF1, GLTC1, POMZP3, NDUFV2, ENSG00000217746, DCTN6-DT, SULF2, RNF223, TTC9C, AC087289.5, NDUFB7, MIR4727, AMPD2,
PRTG, ENSG00000237398, CHRNA3, LINC01022, MAP4K4, SNORA26, AC053503.5, IPO13, ENSG00000226537, AKT2, ENSG00000269145, ENSG00000266929, HERPUD1, PARP14, CELF2, WHSC1L2P, NARS1, ATRAID, ADAM22, RAD54L, RPL4, DNAJC24, EMX2, PSMA3, SIDT2,
AC083880.1, CCDC78, TRIM66, PPP2R1B, TSLIG2, LINC01635, ZNF546, AC074212.1, BACC1, AADAT, MAN2A2, ABCB7, ENSG00000238085, ENGASE, DOK4, MGMT, GPRC5B, RPL30, ENSG00000142539, KHDC1, TSPAN31, RPL28, SEC31A, CD247, ERBB2,
AC000403.1, MOV10L1, GFI1B, COG8, PLEKHM2, ZNF483, AC011445.2, HIRA, PTRH2, VAMP4, SAT2, ENSG00000267604, AC027644.3, PBX3, HECTD3, ITPRID2, ZFTRAF1, PBRM1, ADAMTS1, GSDMD, MFSD6L, CIDEB, AC139149.1, Z98884.1, AC091133.3,
ENSG00000268279, LINC01431, TBC1D10C, ADISSP, ENSG00000237685, ENSG00000253047, CNOT2, WWC1, GOLIM4, GEMIN7, SNX13, H2AC20, HDAC9, TMEM138, AP2A1, CBR3-AS1, EIF4E2, LINC00652, LINC01348, AASDH, SIMC1, TMC7, ENSG00000250692, OSBPL9, PER2,
SENP3, UFD1-AS1, ENSG00000253897, PTPN21, CDK14, UST, ZCWPW2, CD9, ZNF44, ANO4, TRAF1, ZNF236, LTB4R, ENSG00000257520, ENSG00000269761, RNU6-625P, PATL1, TFR2, LINC01227, UACA, THBS3-AS1, UXT, TUBGCP6, CENPM, AL596247.1,
FAM110B, MCF2, ZNF674-AS1, SEC16A, IL17D, ACADVL, AC009086.2, ZBTB42, SKIC8, ENSG00000235790, ECT2, ELF5, MIR4512, PACSIN3, ENSG00000264193, XPA, FAT1, THEM6, KNTC1, ATF7IP2, ENSG00000280987, SHOX2, TOLLIP-DT, GLUD1P3, ENSG00000273331,
INTS9, LOC105376892, PRKD3, ZRANB2-DT, NEDD1, ACBD5, TMEM192, ENSG00000217643, MOB4, TM6SF1, LINC02209, ABCC10, AC006504.7, ENSG00000234962, IRF1, ZFAND3, CSNK2B, ATOSA, ZNF285, EIF4E1B, ICAM3, HTR6, MIR4767, NASP, AC009403.2,
NOL10, SVIL, FIGNL1, MAPK12, DENND5B-AS1, PSMD12, MAGI2-AS3, HERPUD2-AS1, ZNF791, RAB11B, TIGD1, KLHL3, QPCTL, KLHL2, TXNL4A, KIF6, GUSBP5, RFX5, ZNF266, AL158055.1, ZNF674, ZNG1E, MRPL2, AL731577.2, WDR27,
SLC25A12, HSP90B1, LOC124901405, NGLY1, ARL3, PNISR, ENSG00000266802, PSMD4, ATP6V1F, TNKS2-DT, RIN3, RABGAP1, CCDC57, KIFBP, GPRC5A, ZNF319, DUSP10, AJUBA, DPH7, NUDT19P6, LINC01569, CCDC88A, OR1E3, ENSG00000272410, ENSG00000258790,
IMMP2L, ETS1, AC114488.3, ANKRD36C, BMP7, SPATA7, ETNPPL, FOS, BRF1, KRR1, RBM10, EEF1AKMT1, SRSF10, AC011516.1, H2AC7, DELE1, SGCB, FARS2-AS1, C1orf50, SOWAHC, OR10V1, ARPP21, DPP7, ZNF587, TEC,
AP001160.3, DDX25, LSS, B3GALNT2, AC103764.1, KRABD5, MRPS35P2, ZSCAN16-AS1, SMAD2, ADAMTS9, CITED4, FRMD6, NCOA7, RAB1A, CFAP91, HPS4, DEXI, KDELR2, COX6C, KRT10, CKAP2, APBB1, PLS1, AL732314.6, ENSG00000248764,
OTOP2, BBS12, AC003102.1, DDAH1, SERP1, USP8, PDXDC2P, KIAA1549, RPH3A, ENSG00000224238, HSPA5-DT, EMG1, NEU3, GATA6, KLHL28, PPP1R14C, PRSS35, SF3B5, C1orf21-DT, PPP2R5D, ELOVL5, AP003392.4, CCNE2, MZF1, NSMCE1-DT,
PHAF1, MBTPS2, ENSG00000230555, DRC8, ARL2BP, USP30, NR2C2, RAD21-AS1, PIBF1, ENSG00000225746, YIPF2, HIP1, MAP3K20, ENSG00000225513, FAM76B, SOD1, ENSG00000214533, LSM2, EXTL3-AS1, ENSG00000257327, ENSG00000275956, SLC44A2, LOC124901526, GNA13, LOC105372753,
MRPL54, AL645939.4, ENSG00000204188, COA3, NKIRAS1, MYOD1, SLC9A5, HTRA2, UCHL3, LIPT2, PRMT5, CXCL11, TM4SF4, ENSG00000283224, AC007663.4, ENSG00000240535, ZNRF2, ZNF593, RAB33B-AS1, TTC14-DT, NOP56, MAN2A1, GLS, SH3RF1, KRT35,
ZMAT5, UPK2, MTOR, DENND11, ENSG00000260285, RPL24, ENSG00000260924, C16orf86, ENSG00000214425, ZNF280A, FIS1, SELENOF, PHTF1, H2AZ1, ST3GAL6, VAMP1, PXT1, GLCE, KAT8, RMP24, RRP7BP, ZNF207, ERCC5, CSTF1, SLC25A51,
AC009812.1, ATP2A2, PRR23E, HBG2, ENSG00000177822, ENSG00000267740, ZNF567, ENSG00000273270, STX1A, AC010319.3, MIR3188, NDUFV2-AS1, ENSG00000235944, MT1X, FOXB2, SYCN, NANOS1, SCD, PRPF40B, AL049870.3, LOC124902453, CEP295, HNRNPF, LINC00665, BRD10,
ATP5MG, AGR2, SFN, APBB3, GTPBP4, SPMIP5, DSE, ENSG00000244649, ENSG00000277460, ENSG00000255234, KCNQ1OT1, GAR1, EMB, BOD1L1, MED18, SELENOI, PAPLN, RPS26, REEP5, ATF7, ENSG00000256083, SNHG11, RN7SL338P, ENSG00000250299, SNAI3,
LOC124904522, MIR4492, PIAS3, IQGAP2, NSMCE2, LOC124900188, SPRY2, CCDC86, VPS39, ZFAND6, PUS3, RCBTB1, NECTIN3, SLC25A22, TRIM71, RSRC1, AL031710.2, ZNF827, ZNF263, ALKBH7, RABL6, ENSG00000231770, PNMA8A, DORIP1, IMPDH1,
LINC00343, H2BC26, AC004837.3, FBXW2, HDDC3, EDEM1, ARPC2, CEP15, NFX1, LINC01558, ELP6, SNHG7, ZNF562, ARHGAP45, ACAD8, NOTCH1, TBC1D10B, SPATS2, TMEM147, GLB1L3, ENSG00000260742, NQO2-AS1, RN7SL502P, TIMM23, CATSPER2P1,
RPS16, ARFGAP1, AC019254.1, Z97652.1, KRT18, ENSG00000228065, LOC100287808, ENSG00000279083, SCLY, ZFYVE28, N4BP2L1, SPTBN5, TMEM91, ACVRL1, HAGLR, FADS1, G6PD, MIR548AI, MCM9, NKD1, PPP1R2, PGAP1, SHH, HLTF, TSKU,
AC243547.2, KIF5B, SRSF7, USP22, ENSG00000248290, REST, LOC101930100, ROGDI, GPS1, SH2D4A, FBXL6, B3GALT6, DDX39A, RNU12, ZNF598, ARHGAP32, MIR4281, NFAT5, SIRAL1, NOLC1, TRIM65, GTF2IP4, SYNJ2, ARSJ, ETV1,
HCP5, PEX2, ECI2-DT, ATF5, PLPPR1, TAF4, CCDC38, ENTPD4, RANBP3-DT, RNU5E-1, PDCD10, CERK, BASP1-AS1, DACT1, ANGEL1, ANAPC16, RBM6, MPIG6B, IPO8P1, ENSG00000272679, NSUN3, STIM1, FCRL4, RNASEH2C, RANBP10,
ENSG00000279306, ITSN1, TBC1D23, SNORA50C, STK24, SYT5, EIF4A2P5, SATB2, ENSG00000279075, UNC45A, DDHD1-DT, LRRC37A3, ARID4B, AL132857.1, CCT4, GNA15, XPO6, ENSG00000259863, LHX2, SOX9-AS1, KRT19, NEB, PTPRG-AS1, CLTC, PHIP,
NUDC, ELMO3, EBF2, ACP2, RPL17-C18orf32, STPG3-AS1, MKI67, AL135905.1, ZFAND2A-DT, HBE1, KDM6B, ARAP1, NUDT17, FAM234B, AC074099.1, CENPT, EXD2, UNC13D, GRHL2-DT, SDHAP2, MAP3K2, ZNF688, GDI2, ENSG00000236018, ENSG00000271251,
PGPEP1, RNA5SP18, ENSG00000254037, ALDH1A3-AS1, STRADB, ENDOD1, GPR17, PAX8, NORAD, ZKSCAN7, SCN2A, GLMP, ODAD1, NUP155, TNRC18, ZNF726, RPL17, NABP2, DUS4L, ZNF274, LUC7L, YDJC, ENSG00000271538, GCAT, ENSG00000258311,
MAEL, ENSG00000270332, LIMD2, TBK1, CDHR2, H3C13, SEMA6D, ENSG00000275038, CABP4, AQP7, CTNNA2, ENSG00000236519, HSDL1, ENSG00000258568, RPS8, ADIPOR1, ENSG00000251535, LINC01524, WEE1, PHACTR2, RBPMS, RNA5S12, ZNF407, C10orf88, ENSG00000259832,
SLC41A2, KCTD3, RBM14-RBM4, SLC12A8, MINDY2-DT, ETV3, AL158151.3, PSRC1, TLCD3A, AGFG1, RAB5IF, ACADSB, RNVU1-3, TRPS1, VPS13C, SYBU, ANKRD29, ZNF304, AD000671.3, ADAP1, PITX2, CCM2L, ZCCHC24, TRIP12, C6orf132,
GSE1, KTN1-AS1, CIC, SGSM2, LINC02404, FGD4, NOS3, SMPD2, ENSG00000264281, EPB41L4A, UNC50, ENSG00000238058, STK33, DMBT1, ZNF286B, POFUT4, CCDC14, EGFLAM, FGF22, DOK6, SNORD26, ZFY, ADAD2, DUT, ZNF211,
LINC03015, ENSG00000246627, KICS2, MYH9-DT, MIR7155, WWOX, TCF12, EIF3E, ZNF606, ENSG00000244541, RMND1, AC068205.2, FADS2, UBC, FES, AC015712.1, DUSP22, RNU2-32P, RPS28, ZNF280D, NREP, ENOX2, HSPD1, WDR76, NT5C,
ARHGAP21, SLC1A4, RNU2-63P, MRFAP1, MAPK1IP1L, P3H1, TRIM64FP, ENSG00000239941, PFDN4, DKFZP434A062, ENSG00000226356, ENSG00000232783, AMN1-AS1, ZRANB2, EFHC1, KANSL2, PDLIM1, CHPF2, MORN5, FAM124A, PGLYRP4, SMC1A, IGFBP3, BTG3, FBXO4,
PHF12, OSMR, CSTF3-DT, ENSG00000277143, ENSG00000226767, ENSG00000231566, ENSG00000279218, LDLRAD2, GMFG, BLTP3A, MAP7-AS1, SNORD45C, TIMM23B, ENSG00000234382, LOC403312, GNL3L, ENSG00000249116, MRPS34, PTCD1, ARHGAP15, TWIST2, AC123912.1, SRRD, MED25, ENSG00000233720,
TGFB2, SYPL1P2, JUP, KLF8, TAF7, MARS2, VCF1, INTS11, TRAPPC10, C1orf35, RPL26, PLEKHA5, WDR89, HUS1, ALYREF, ZNF516-DT, SVIP, SLC4A7, MIR4638, ENSG00000270607, CLTA, KIAA0930, ENSG00000226803, NUDT18, TFIP11-DT,
SNX6, TAF4B, IGFL2-AS1, MROH6, KLF2, RGS14, ZNF780B, SAP30L-AS1, AL049780.2, AC133550.3, RN7SL233P, B3GALT5, PLEKHF2, STBD1P1, LASP1, SRRM2-AS1, NEXMIF, DPH1, GPX1, AL035420.3, ZKSCAN2-DT, AXIN2, ETF1, CREB3L4, ENSG00000267059,
RPS26P12, MMP16, ICE2, SIGLEC15, Z97205.2, AC091564.5, PPP3CA-DT, METTL26, KDM5D, ZNF37A, MAG, RNF24, H1-8, TMEM221, CTSO, FAM86GP, PDE8A, SLC25A16, PLA2G15, REDIC1, EEF2KMT, HNRNPDL, LBX2-AS1, GALNT2, CDC73,
WWTR1, ENSG00000268061, ENSG00000259404, PET100, AFF3, ABL2, RNF216P1, RN7SL672P, SLC38A4-AS1, SFXN1, ICAM5, PICK1, AVPR1B-DT, RPL11, MPRIP, PPARG, AFG2A, FBF1, MARCHF8, ANKRD12, ZSCAN9, ZW10, AL008626.1, GRHL3, UQCRFS1-DT,
ATP11A, LOC105371083, CASD1, PUS7, HLA-F, AL162258.2, SNHG17, KCNH2, VAMP7, RBBP5, ZRSR2, ZNF792, ENSG00000240429, AC016903.1, AC016700.3, GPX5, RNU6-1234P, ENSG00000273155, DHRS4L1, BAP1, RNASEH1-DT, LOC107986277, ENSG00000259577, AC104066.3, ALDH18A1,
ENSG00000258569, DPY19L2P4, ENSG00000259702, ATAD2, FASTKD4, TXNIP, ENSG00000224943, METRNL, NCKAP1L, ORC6, MANF, ENSG00000272057, ZDHHC9, PPP1R16B, MYL6B-AS1, MAPK4, SYNC, MAD2L1, NAMPT, ENSG00000240777, MUC1, ASB13, C1orf174, ZNF254, INTS12,
CLSTN3, PCNA, ENSG00000257221, OXSR1, ENSG00000273784, PTAR1, CTNNBL1, UQCC2, ABHD11, CDR2, BANK1, PPFIA1, OXLD1, TMOD2, DPYSL3, RPS15P2, ENSG00000202360, EIF2AK1, GFAP, GATAD2B, OSGIN2, DNTTIP2, CCDC150, CAV2-DT, ILF2,
DCT, ENSG00000184220, TMEM63A, LRRC51, ENSG00000236008, MAST1, TWSG1-DT, H2AX, PDK1, DCLK2, RPL18A, TMEM179B, SEMA3C, MARK4, DAW1, AL031848.1, OTUB1, SNX3, LINC00347, URB1, DDX52, AC008608.2, GALNS, DUS2, AC068724.1,
TPPP, MCOLN3, ENSG00000270269, AC093503.1, ENSG00000219926, ENSG00000279048, INTS2, MOAP1, G3BP2, CDK2AP2, FBXO27, POLR3C, POMGNT2, STX10, ZNF503-AS2, PRDM6, GLA, ATP5PB, GLIDR, ENSG00000226523, ENSG00000238123, RPL7P50, TAF1A-AS1, MAP7D1, ENSG00000256500,
ZNF227, LEKR1, ALG6, RAP2C-AS1, ENSG00000224277, LINC02361, LCP1, UBXN11, PSMC1, RPL36A-HNRNPH2, SUMO2P13, FGF9, SLC16A2, MAN1A1, FLCN, ENSG00000248423, SLC12A7, CYTIP, PDAP1, H2BC4, UQCRB, ENSG00000225969, CA2, GALNT1, MYC,
PLAU, ATP5IF1, AC010761.2, TPRN, SEC11A, ENSG00000265257, RUNDC1, AC005828.4, LINC00710, KDM4A, TCIRG1, MSANTD3, ZSCAN26, MED13L, ENSG00000267022, KLHL26, NHSL2, CDK9, TUT7, CFAP96, RAB9B, ENSG00000273750, THAP4, STX18P1, TRIM8,
AC024267.6, RGS19, LINC01260, UBE3A, MTCH1, RXYLT1-AS1, CACHD1, AC108142.1, SMPD3, NDUFAF4, CLUH, SMARCAL1, TRA2A, DCAF4, LINC02026, ALG3, FDX2, CDC42BPB, NCAPG2, TTLL11, ESRRA, PGRMC2, SCAMP1, ENSG00000188280, RPS3AP5,
MED1, VPS52, RPS9, MST1R, FAM161A, LYSMD1, RCN2, ENSG00000279691, PHLDA1, AC137630.3, TRIB2, SEMA3F, DNAJB12, CGRRF1, TBC1D8-AS1, RNA5SP333, FAM221B, CD320, ENSG00000234678, RPS6P21, CYB5R5, MAD2L2, ZNF709, AP001107.3, ABCA5

Factor: ZFX (zinc finger protein X-linked)
